GO term: acetylcholine receptor regulator activity
Species: Sus scrofa
Database: Gene Ontology annotations
Description: Interacting (directly or indirectly) with acetylcholine receptors such that the proportion of receptors in the active form is changed.
Identifier: GO:0030548
Parent terms: is a neurotransmitter receptor regulator activity
Child terms with annotated genes: acetylcholine receptor inhibitor activity (6)
Aspect: molecular function
Evidence codes: IBA biological aspect of ancestor; IEA electronic annotation

Genes annotated directly (6):
- TMEM35A (transmembrane protein 35A): enables, IBA; IEA
- LYNX1 (Ly6/neurotoxin 1): enables, IEA
- AGRN (agrin): enables, IBA
- LYPD6B (LY6/PLAUR domain containing 6B): enables, IEA; IBA
- LYPD6 (LY6/PLAUR domain containing 6): enables, IEA
- PSCA (prostate stem cell antigen): enables, IBA

Further genes annotated to more specific terms (4):
A0A5G2R6Q7 LY6H LYPD1 LYPD2
